# high-density lipoprotein particle receptor activity

Organism: Sus scrofa
Source: Gene Ontology annotations
Aspect: molecular function
Evidence codes: IBA biological aspect of ancestor; IEA electronic annotation; IMP mutant phenotype

Combining with a high-density lipoprotein particle and delivering the high-density lipoprotein into the cell via endocytosis.

Genes annotated directly (2):
- SCARB1 (scavenger receptor class B member 1): enables, IMP (occurs in endothelial blood brain barrier) PMID:15140193; IEA
- ILDR1 (immunoglobulin like domain containing receptor 1): enables, IBA; IEA

Identifier: GO:0070506
Synonyms: HDL receptor; high-density lipoprotein receptor activity
Parent terms: is a lipoprotein particle receptor activity
